Cell type: Conventional dendritic cell 2(cDC2), Skin, Melanoma
Species: Homo sapiens
Database: CellMarker 2.0
Papers: Functional heterogeneity of lymphocytic patterns in primary melanoma dissected through single-cell multiplexing. eLife 2020 (PMID 32057296)
Tissue: Skin
Condition: Melanoma

Marker genes (3):
- CD4 (CD4 molecule): experiment (PMID 32057296)
- HLA-DR: experiment (PMID 32057296)
- CD1C (CD1c molecule): experiment (PMID 32057296)
